cAMP-dependent protein kinase complex
Xenopus tropicalis, Gene Ontology annotations

An enzyme complex, composed of regulatory and catalytic subunits, that catalyzes protein phosphorylation. Inactive forms of the enzyme have two regulatory chains and two catalytic chains; activation by cAMP produces two active catalytic monomers and a regulatory dimer.

Identifier: GO:0005952
Synonyms: 3',5' cAMP-dependent protein kinase complex; 3',5'-cAMP-dependent protein kinase complex; adenosine 3',5'-cyclophosphate-dependent protein kinase complex; cyclic AMP-dependent protein kinase complex
Parent terms: is a intracellular protein-containing complex; is a serine/threonine protein kinase complex
Aspect: cellular component
Evidence codes: IBA biological aspect of ancestor; IEA electronic annotation

Genes annotated directly: part of, IEA; IBA (4):
prkar1a prkar1b prkar2a prkar2b

Genes annotated directly: part of, IBA (10):
- prkx (protein kinase cAMP-dependent X-linked catalytic subunit)
- prkacb (protein kinase cAMP-activated catalytic subunit beta)
- LOC116408593 (serine/threonine-protein kinase N1-like)
- akap14 (A-kinase anchoring protein 14)
- LOC100493728 (serine/threonine-protein kinase N1-like)
- LOC101734328 (serine/threonine-protein kinase N1)
- LOC108647353 (cAMP-dependent protein kinase catalytic subunit gamma-like)
- prkaca (protein kinase, cAMP-dependent, alpha catalytic subunit)
- LOC108648321 (serine/threonine-protein kinase N1-like)
- LOC116407785 (serine/threonine-protein kinase N2-like)
